Set: peptide-lysine-N-acetyltransferase activity (GO:0061733)
Species: Caenorhabditis elegans
Database: WormEnrichr library Coexpression Predicted GO Molecular Function 2018
Set type: genes predicted for the term from their co-expression with genes already linked to it

Genes (36):
- mbk-2 (Dual specificity tyrosine-phosphorylation-regulated kinase mbk-2)
- dcap-2 (m7GpppN-mRNA hydrolase dcap-2)
- ctr-9 (RNA polymerase-associated protein CTR9)
- tlk-1 (Protein kinase domain-containing protein;Serine/threonine-protein kinase tousled-like 1)
- scc-3 (Cohesin subunit scc-3)
- ced-9 (Apoptosis regulator ced-9)
- wnk-1 (Serine/threonine-protein kinase WNK)
- jmjd-2 (Lysine-specific demethylase 4)
- set-16 (PHD-type domain-containing protein)
- cyk-4 (Rac GTPase-activating protein 1)
- asd-1 (RRM domain-containing protein)
- cdl-1 (Histone RNA hairpin-binding protein)
- lin-35 (Retinoblastoma-like protein homolog lin-35)
- pbrm-1 (Bromo domain-containing protein;HMG box domain-containing protein)
- phf-10 (PHD finger protein 10;PHD-type domain-containing protein)
- lex-1 (Tat-binding homolog 7)
- let-526 (ARID domain-containing protein)
- pola-1 (DNA polymerase)
- snrp-200 (U5 small nuclear ribonucleoprotein 200 kDa helicase)
- htz-1 (Histone H2A.V)
- ani-1 (Anillin-like protein 1)
- fcd-2 (FANCD2)
- inx-3 (Innexin-3)
- icp-1 (Inner centromere protein ARK-binding domain-containing protein)
- unc-71 (Disintegrin and metalloproteinase domain-containing protein unc-71)
- prp-8 (Pre-mRNA-splicing factor 8 homolog)
- lin-54 (CRC domain-containing protein;Protein lin-54)
- let-418 (Protein let-418)
- pig-1 (Maternal embryonic leucine zipper kinase)
- tba-1 (Tubulin alpha chain)
- pole-1 (DNA polymerase epsilon catalytic subunit)
- alg-2 (Protein argonaute-1)
- athp-2 (Bromodomain adjacent to zinc finger domain protein 1A)
- mes-4 (Histone-lysine N-methyltransferase mes-4)
- sftb-1 (Splicing factor 3B subunit 1 domain-containing protein)
- zen-4 (Kinesin-like protein)
